Relations of Homo sapiens AFG2A in curated interaction databases, through Pathway Commons

AFG2A interacts with AFG2B (IntAct/BioGRID) [PMID 26472760, 28514442, 33961781]; AIFM1 (BioGRID) [PMID 26472760]; AIRIM (BioGRID) [PMID 26472760]; AMBRA1 (BioGRID) [PMID 30166453]; ATAD3A (BioGRID) [PMID 26472760]; ATG16L1 (IntAct/BioGRID) [PMID 20562859, 37689310]; AURKB (BioGRID) [PMID 31586073]; B3GNT3 (BioGRID) [PMID 33961781]; BAP1 (BioGRID) [PMID 35446349]; BRCA1 (BioGRID) [PMID 34591612]; BRD1 (BioGRID) [PMID 31753913]; BRD7 (BioGRID) [PMID 30940648]; BTRC (BioGRID) [PMID 25900982]; C9orf78 (BioGRID) [PMID 35241646]; CBX1 (IntAct/BioGRID) [PMID 26496610]; CCNF (BioGRID) [PMID 36114006]; CDC5L (IntAct/BioGRID) [PMID 20467437]; CEP135 (IntAct/BioGRID) [PMID 26638075]; CFAP161 (IntAct/BioGRID) [PMID 27173435]; CFTR (IntAct/BioGRID) [PMID 26618866, 36012204]; CINP (IntAct/BioGRID) [PMID 26472760, 28514442, 33961781]; CIT (BioGRID) [PMID 31586073]; CLEC16A (BioGRID) [PMID 36538041]; CUL3 (BioGRID) [PMID 35563538]; CYLD (BioGRID) [PMID 31067453].
AFG2A interacts with DCPS (BioGRID) [PMID 29478914]; DDRGK1 (BioGRID) [PMID 32807901]; DKKL1 (IntAct/BioGRID) [PMID 28514442, 33961781]; DNASE2B (BioGRID) [PMID 26186194]; DOT1L (BioGRID) [PMID 35850772]; DYRK1A (BioGRID) [PMID 31024071]; EFTUD2 (BioGRID) [PMID 28515276]; ESR1 (IntAct/BioGRID) [PMID 31527615]; ESR2 (IntAct) [PMID 25604459]; FAM174A (BioGRID) [PMID 33961781]; FAS (BioGRID) [PMID 26186194, 33961781]; FBXW11 (BioGRID) [PMID 25515538]; GPR45 (BioGRID) [PMID 33961781]; H4C1 (BioGRID) [PMID 30804502]; H4C11 (BioGRID) [PMID 30804502]; H4C12 (BioGRID) [PMID 30804502]; H4C13 (BioGRID) [PMID 30804502]; H4C14 (BioGRID) [PMID 30804502]; H4C15 (BioGRID) [PMID 30804502]; H4C16 (BioGRID) [PMID 30804502]; H4C2 (BioGRID) [PMID 30804502]; H4C3 (BioGRID) [PMID 30804502]; H4C4 (BioGRID) [PMID 30804502]; H4C5 (BioGRID) [PMID 30804502]; H4C6 (BioGRID) [PMID 30804502].
AFG2A interacts with H4C8 (BioGRID) [PMID 30804502]; H4C9 (BioGRID) [PMID 30804502]; HEXIM1 (BioGRID) [PMID 29845934]; HSPA8 (BioGRID) [PMID 32687490]; IFI16 (BioGRID) [PMID 31665637]; INSR (IntAct/BioGRID) [PMID 35384245]; KBTBD4 (BioGRID) [PMID 35379950]; LUC7L2 (BioGRID) [PMID 34907164]; MAD2L2 (BioGRID) [PMID 30154076]; MAPRE1 (BioGRID) [PMID 35271311]; MEN1 (BioGRID) [PMID 35850772]; MYC (BioGRID) [PMID 35013218]; NTRK1 (BioGRID) [PMID 25921289]; P2RY10 (BioGRID) [PMID 33961781]; PFDN2 (BioGRID) [PMID 26472760]; PFDN5 (BioGRID) [PMID 26472760]; PLEKHA4 (BioGRID) [PMID 31091453]; PLK1 (BioGRID) [PMID 25659891]; PRKN (BioGRID) [PMID 35256949, 35509820]; PRNP (BioGRID) [PMID 36543142]; PSMA5 (BioGRID) [PMID 34831298]; PSMC4 (BioGRID) [PMID 33961781]; PSMC5 (BioGRID) [PMID 33961781]; PSMD14 (IntAct/BioGRID) [PMID 26496610]; RAN (BioGRID) [PMID 35271311].
AFG2A interacts with RCC1L (BioGRID) [PMID 26472760]; RCN2 (BioGRID) [PMID 26472760]; RIPK4 (IntAct/BioGRID) [PMID 26972000]; RNF113A (BioGRID) [PMID 35819319]; RPL13 (BioGRID) [PMID 33961781]; RPL15 (BioGRID) [PMID 33961781]; RYBP (IntAct/BioGRID) [PMID 34316702]; S100A4 (BioGRID) [PMID 33961781]; SIRT6 (BioGRID) [PMID 34244565]; SNCA (BioGRID) [PMID 36634849]; SNRNP70 (BioGRID) [PMID 29802200]; SNW1 (IntAct/BioGRID) [PMID 20467437]; SP100 (BioGRID) [PMID 31753913]; SSR2 (BioGRID) [PMID 33961781]; STAG2 (BioGRID) [PMID 31010829]; SUMO2 (BioGRID) [PMID 32786267]; SYK (IntAct/BioGRID) [PMID 32707033]; TIMD4 (BioGRID) [PMID 33961781]; TMEM25 (BioGRID) [PMID 33961781]; TNIP2 (BioGRID) [PMID 27609421]; TRIM66 (BioGRID) [PMID 31753913]; TRIM67 (BioGRID) [PMID 36215168]; UFL1 (BioGRID) [PMID 32807901]; VIRMA (BioGRID) [PMID 29507755]; XPO1 (BioGRID) [PMID 35271311].
AFG2A interacts with ZFYVE21 (BioGRID) [PMID 20890123].